GO term: negative regulation of fibrinolysis
Species: Canis lupus familiaris
Database: Gene Ontology annotations
Description: Any process that stops, prevents, or reduces the frequency, rate or extent of fibrinolysis, an ongoing process that solubilizes fibrin, resulting in the removal of small blood clots.
Identifier: GO:0051918
Synonyms: down regulation of fibrinolysis; down-regulation of fibrinolysis; downregulation of fibrinolysis
Parent terms: is a positive regulation of blood coagulation; is a positive regulation of response to external stimulus; is a negative regulation of biological process; is a regulation of fibrinolysis
Regulates: negatively regulates fibrinolysis
Aspect: biological process
Evidence codes: IBA biological aspect of ancestor; IEA electronic annotation

Genes annotated directly (1):
- HRG (histidine rich glycoprotein): involved in, IBA; IEA

Genes annotated directly: involved in, IEA (4):
APOH SERPINE1 SERPINF2 THBS1
